Organism: Homo sapiens
Source: Harmonizome dataset HMDB Metabolites of Enzymes
Set type: metabolite
Association: protein-metabolite associations by manual literature curation
Measurement: association by literature curation

Genes (8):
LARS1 LCMT1 BCAT1 SLC7A8 BCAT2 LCMT2 SLC3A2 LARS2

Set: L-Leucine
The L-enantiomer of leucine. (Chemical Entities of Biological Interest Ontology, CHEBI_15603)
Link: http://www.hmdb.ca/metabolites/HMDB00687
